Disease: combined oxidative phosphorylation deficiency 27
Species: Rattus norvegicus
Database: Alliance of Genome Resources disease annotations
Description: A combined oxidative phosphorylation deficiency that has material basis in homozygous or compound heterozygous mutation in the CARS2 gene on chromosome 13q34.
Identifier: DOID:0111489
Synonyms: CARS2-RELATED CONDITION; combined oxidative phosphorylation defect type 27; COXPD27
Parent terms: is a autosomal recessive disease; is a combined oxidative phosphorylation deficiency
Evidence codes: IEA electronic annotation

Associated genes (1):
- Cars2 (cysteinyl-tRNA synthetase 2, mitochondrial): implicated via orthology, IEA based on CARS2 (Hsa)
